Compound: isocitric acid
Species: Homo sapiens
Database: DSigDB
Evidence: text mining of abstracts

Genes named with it (13):
- ACO1 (aconitase 1): PMID 23550275, 23550275, 20647021, 21291916, 21446632, 23589369
- APRT (adenine phosphoribosyltransferase): PMID 23013291, 22402411, 22008468, 21861471, 21133413
- ATP8A2 (ATPase phospholipid transporting 8A2): PMID 24259508, 23013291, 23576728, 22402411, 21549140, 22101433
- CFB (complement factor B): PMID 23650595, 23892983, 21481254, 22916495, 22984139
- CLEC4D (C-type lectin domain family 4 member D): PMID 22858391, 21801601, 20353438, 24971531, 24526120, 22343896
- DECR1 (2,4-dienoyl-CoA reductase 1): PMID 20975740, 23288593, 23731180, 21294161, 21549140, 22442146
- IDH2 (isocitrate dehydrogenase (NADP(+)) 2): PMID 23846800, 22748659, 20847235, 22040412, 20465388, 20465388
- INS (insulin): PMID 20356834, 20225132, 22143007, 20949348, 24130841, 24130841
- LDHA (lactate dehydrogenase A): PMID 22872322, 22295911, 24701837, 22274913, 19931439
- MUC7 (mucin 7, secreted): PMID 21104016, 20198926, 22008468, 20866109, 21931217
- NDUFA5 (NADH:ubiquinone oxidoreductase subunit A5): PMID 22295911, 20353438, 20979156, 24048922, 20376586, 24130841
- TP53 (tumor protein p53): PMID 20615753, 20862485, 20603105, 24077277, 21889777, 21889777
- WDTC1 (WD and tetratricopeptide repeats 1): PMID 23013291, 20356834, 21315380, 22143007, 20949348
